Organism: Homo sapiens
Source: Enrichr library PanglaoDB Augmented 2021
Set type: marker genes of a cell type
Resource: https://panglaodb.se/

Genes (103):
NDC1 NUP188 NCAPD2 DHX38 NUP153 DHX16 ZDHHC5 DHX9 MCM3AP NUP160 RFWD3 EIF3B MCM2 LSG1 HNRNPL DDX12P CUL4A GTF3C2 ELAC2 MCM3 RCC2 NOL6 XPO5 IMMT FASTKD4
TTI1 NOP14 PPRC1 STT3B PABPC4 NOP2 DHX37 GANAB GART TAF5L TOPBP1 IPO4 ITGA4 NUP98 SSRP1 DHX15 URB2 STIP1 ORC1 GLE1 EIF4G1 NUP62 CD36 PDCD11 ILF3
DDX21 TIMELESS HEATR1 PRPF8 GCN1 CHAF1A USP19 RUVBL1 CHD4 XPO1 NEU3 CEP85 DARS2 POLD1 UBAP2L UBE2O DDX11 YBX1 NSUN2 SF3B3 POLA2 DDB1 POLG TTF2 EFTUD2
SNRNP200 EIF3A ABCB10 TSR1 SLC11A2 UGGT1 POLR2B NUP85 NUP107 EIF3D KPNB1 TFRC NUP205 SLC1A5 NAT10 HDGF DDX23 BRPF1 CNOT1 DCAF1 INCENP BLTP2 FTSJ3 FOLR1 UCP3
PTBP1 NEMP1 CCT8

Set: Reticulocytes
